Organism: Mus musculus
Source: Enrichr library MGI Mammalian Phenotype 2017
Set type: genes associated with a phenotype

Genes (16):
Cacna1b Chst1 Ciz1 Cnr1 Esr1 Fev Fmr1 Htt Lrrc7 Npy1r Oxt Oxtr Pomc Shank3 Syn1 Syn2

Set: MP:0001353 increased aggression towards mice
